microRNA set: chr13 8233311 8233418
Species: Gallus gallus
Database: miEAA, miRBase Cluster precursor

microRNAs (2):
gga-mir-458b, gga-mir-458a
